Organism: Mus musculus
Source: CellMarker 2.0 (part 1 of 2)
Tissue: Brain
Condition: normal

Marker genes (1126):
- Clmp: single-cell sequencing (PMID 30078709)
- Abca3: single-cell sequencing (PMID 30078709)
- Nckipsd: single-cell sequencing (PMID 30078709)
- Ripor2: reported as Fam65b; single-cell sequencing (PMID 30078709)
- Snhg14: single-cell sequencing (PMID 30078709)
- Klc2: single-cell sequencing (PMID 30078709)
- Dedd: single-cell sequencing (PMID 30078709)
- Vars1: single-cell sequencing (PMID 30078709)
- Amigo3: single-cell sequencing (PMID 30078709)
- Nrg1: single-cell sequencing (PMID 30078709)
- Sema6b: single-cell sequencing (PMID 30078709)
- Vegfa: single-cell sequencing (PMID 30078709)
- Psmg3: single-cell sequencing (PMID 30078709)
- Asah2: single-cell sequencing (PMID 30078709)
- Atg4d: single-cell sequencing (PMID 30078709)
- Caskin1: single-cell sequencing (PMID 30078709)
- Gdpd1 (glycerophosphodiester phosphodiesterase domain containing 1): single-cell sequencing (PMID 30078709)
- Pgm2l1: single-cell sequencing (PMID 30078709)
- Gpd1l: single-cell sequencing (PMID 30078709)
- Ttll5: single-cell sequencing (PMID 30078709)
- B3gat1: single-cell sequencing (PMID 30078709)
- Spock1: single-cell sequencing (PMID 30078709)
- Jak1 (Janus kinase 1): single-cell sequencing (PMID 30078709)
- Dlgap3: single-cell sequencing (PMID 30078709)
- Ppp1r8: single-cell sequencing (PMID 30078709)
- Stx1b: single-cell sequencing (PMID 30078709)
- Smarca5: single-cell sequencing (PMID 30078709)
- Cplane1: reported as 2410089E03Rik; single-cell sequencing (PMID 30078709)
- Zfp687: single-cell sequencing (PMID 30078709)
- Pitpnc1: single-cell sequencing (PMID 30078709)
- Sh2d7 (SH2 domain containing 7): single-cell sequencing (PMID 30078709)
- Mt1: single-cell sequencing (PMID 30078709)
- Pfkfb2: single-cell sequencing (PMID 30078709)
- Cops7b: single-cell sequencing (PMID 30078709)
- Eral1: single-cell sequencing (PMID 30078709)
- Slc46a1: single-cell sequencing (PMID 30078709)
- Atp8b2: single-cell sequencing (PMID 30078709)
- Crbn: single-cell sequencing (PMID 30078709)
- Cd302: single-cell sequencing (PMID 30078709)
- Ppid: single-cell sequencing (PMID 30078709)
- Rnf26: single-cell sequencing (PMID 30078709)
- Prkag1: single-cell sequencing (PMID 30078709)
- Sertm1: single-cell sequencing (PMID 30078709)
- Snph: single-cell sequencing (PMID 30078709)
- Sdc4: single-cell sequencing (PMID 30078709)
- Spr: single-cell sequencing (PMID 30078709)
- Mitd1: single-cell sequencing (PMID 30078709)
- Mcu: single-cell sequencing (PMID 30078709)
- Sys1: single-cell sequencing (PMID 30078709)
- Sympk: single-cell sequencing (PMID 30078709)
- Tgfbr3: single-cell sequencing (PMID 30078709)
- Usp47: single-cell sequencing (PMID 30078709)
- Cc2d2a: single-cell sequencing (PMID 30078709)
- Kdm7a: single-cell sequencing (PMID 30078709)
- Kdg4: single-cell sequencing (PMID 30078709)
- Rubcn: single-cell sequencing (PMID 30078709)
- Thrb: single-cell sequencing (PMID 30078709)
- F8a: single-cell sequencing (PMID 30078709)
- Cox10: single-cell sequencing (PMID 30078709)
- Dscam: single-cell sequencing (PMID 30078709)
- Kcnh5: single-cell sequencing (PMID 30078709)
- Tsku: single-cell sequencing (PMID 30078709)
- Tspan17: single-cell sequencing (PMID 30078709)
- Timm10: single-cell sequencing (PMID 30078709)
- Wdr75: single-cell sequencing (PMID 30078709)
- Kctd17: single-cell sequencing (PMID 30078709)
- Usp2: single-cell sequencing (PMID 30078709)
- Ext2: single-cell sequencing (PMID 30078709)
- Cdh9: single-cell sequencing (PMID 30078709)
- Kcnk10: single-cell sequencing (PMID 30078709)
- Galnt17: reported as Wbscr17; single-cell sequencing (PMID 30078709)
- Nalf1: reported as Fam155a; single-cell sequencing (PMID 30078709)
- Mtmr6: single-cell sequencing (PMID 30078709)
- Nkiras1: single-cell sequencing (PMID 30078709)
- Hdac2: single-cell sequencing (PMID 30078709)
- Lgr5: single-cell sequencing (PMID 30078709)
- Yipf1: single-cell sequencing (PMID 30078709)
- Iffo1: single-cell sequencing (PMID 30078709)
- Asb13: single-cell sequencing (PMID 30078709)
- Epha4: single-cell sequencing (PMID 30078709)
- Tcn2: single-cell sequencing (PMID 30078709)
- Mprip: single-cell sequencing (PMID 30078709)
- Lmcd1: single-cell sequencing (PMID 30078709)
- Slc27a4: single-cell sequencing (PMID 30078709)
- Zbtb17: single-cell sequencing (PMID 30078709)
- St3gal5: single-cell sequencing (PMID 30078709)
- AI854703: single-cell sequencing (PMID 30078709)
- Pnkd: single-cell sequencing (PMID 30078709)
- Myo19: single-cell sequencing (PMID 30078709)
- Isca2: single-cell sequencing (PMID 30078709)
- Gga3: single-cell sequencing (PMID 30078709)
- Abcc8: single-cell sequencing (PMID 30078709)
- Susd6: single-cell sequencing (PMID 30078709)
- Lysmd2: single-cell sequencing (PMID 30078709)
- Churc1: single-cell sequencing (PMID 30078709)
- Gcsh: single-cell sequencing (PMID 30078709)
- Slc19a2: single-cell sequencing (PMID 30078709)
- Selenoo (selenoprotein O): reported as Selo; single-cell sequencing (PMID 30078709)
- Tnfrsf21: single-cell sequencing (PMID 30078709)
- Lgi2: single-cell sequencing (PMID 30078709)
- Plaat1: reported as Hrasls; single-cell sequencing (PMID 30078709)
- Fgf9: single-cell sequencing (PMID 30078709)
- Psmb10: single-cell sequencing (PMID 30078709)
- Pgf: single-cell sequencing (PMID 30078709)
- Myh10 (myosin, heavy polypeptide 10, non-muscle): single-cell sequencing (PMID 30078709)
- Elovl4: single-cell sequencing (PMID 30078709)
- Syt7: single-cell sequencing (PMID 30078709)
- 2410004B18Rik: single-cell sequencing (PMID 30078709)
- Mllt3: single-cell sequencing (PMID 30078709)
- Kif3a (kinesin family member 3A): single-cell sequencing (PMID 30078709)
- Inpp1: single-cell sequencing (PMID 30078709)
- Nfatc2: single-cell sequencing (PMID 30078709)
- Dhps (deoxyhypusine synthase): single-cell sequencing (PMID 30078709)
- Cap2: single-cell sequencing (PMID 30078709)
- 3110021N24Rik: single-cell sequencing (PMID 30078709)
- Mettl14: single-cell sequencing (PMID 30078709)
- Coprs: single-cell sequencing (PMID 30078709)
- Mmp15: single-cell sequencing (PMID 30078709)
- Arl4c: single-cell sequencing (PMID 30078709)
- Sema7a: single-cell sequencing (PMID 30078709)
- Hmga1: single-cell sequencing (PMID 30078709)
- Fbxo34: single-cell sequencing (PMID 30078709)
- Eif5a2: single-cell sequencing (PMID 30078709)
- Gjd2os: single-cell sequencing (PMID 30078709)
- Snx27: single-cell sequencing (PMID 30078709)
- Pafah1b1: single-cell sequencing (PMID 30078709)
- Med7: single-cell sequencing (PMID 30078709)
- Mapk6: single-cell sequencing (PMID 30078709)
- Asb8 (ankyrin repeat and SOCS box-containing 8): single-cell sequencing (PMID 30078709)
- Abraxas2: reported as Fam175b; single-cell sequencing (PMID 30078709)
- Kndc1: single-cell sequencing (PMID 30078709)
- Zfp935 (zinc finger protein 935): single-cell sequencing (PMID 30078709)
- Sez6l2 (seizure related 6 homolog like 2): single-cell sequencing (PMID 30078709)
- Lhfpl3: single-cell sequencing (PMID 30078709)
- Eif2b4: single-cell sequencing (PMID 30078709)
- Osbp2: single-cell sequencing (PMID 30078709)
- Fbxo33: single-cell sequencing (PMID 30078709)
- Fam234b: single-cell sequencing (PMID 30078709)
- Mecp2: single-cell sequencing (PMID 30078709)
- Nit1 (nitrilase 1): single-cell sequencing (PMID 30078709)
- Ttbk1: single-cell sequencing (PMID 30078709)
- Gria4: single-cell sequencing (PMID 30078709)
- Slc25a51: single-cell sequencing (PMID 30078709)
- Gyg1 (glycogenin 1): single-cell sequencing (PMID 30078709)
- Kif5c: single-cell sequencing (PMID 30078709)
- Camk1d: single-cell sequencing (PMID 30078709)
- Fign: single-cell sequencing (PMID 30078709)
- Cds1: single-cell sequencing (PMID 30078709)
- Mtap: single-cell sequencing (PMID 30078709)
- Nup58: single-cell sequencing (PMID 30078709)
- Mapkapk2: single-cell sequencing (PMID 30078709)
- Limk1: single-cell sequencing (PMID 30078709)
- D17H6S53E: single-cell sequencing (PMID 30078709)
- Hcn1: single-cell sequencing (PMID 30078709)
- Scn1b: single-cell sequencing (PMID 30078709)
- Tlcd3b: reported as Fam57b; single-cell sequencing (PMID 30078709)
- Tstd3: single-cell sequencing (PMID 30078709)
- Adprh: single-cell sequencing (PMID 30078709)
- Auh: single-cell sequencing (PMID 30078709)
- Hlf: single-cell sequencing (PMID 30078709)
- Zfp24: single-cell sequencing (PMID 30078709)
- Myo16: single-cell sequencing (PMID 30078709)
- Jtb: single-cell sequencing (PMID 30078709)
- Agl: single-cell sequencing (PMID 30078709)
- Kash5: reported as Ccdc155; single-cell sequencing (PMID 30078709)
- Cd59a: single-cell sequencing (PMID 30078709)
- Pitpna (phosphatidylinositol transfer protein, alpha): single-cell sequencing (PMID 30078709)
- Cdr2l: single-cell sequencing (PMID 30078709)
- Zfp354c: single-cell sequencing (PMID 30078709)
- Gzf1: single-cell sequencing (PMID 30078709)
- Spmip6: single-cell sequencing (PMID 30078709)
- Apc: single-cell sequencing (PMID 30078709)
- Ppargc1a (peroxisome proliferative activated receptor, gamma, coactivator 1 alpha): single-cell sequencing (PMID 30078709)
- Slc16a1: single-cell sequencing (PMID 30078709)
- Fuca2: single-cell sequencing (PMID 30078709)
- Ern1: single-cell sequencing (PMID 30078709)
- Ttc13: single-cell sequencing (PMID 30078709)
- Fstl1: single-cell sequencing (PMID 30078709)
- Mob2: single-cell sequencing (PMID 30078709)
- Grin1: single-cell sequencing (PMID 30078709)
- Arhgef17: single-cell sequencing (PMID 30078709)
- Denr (density-regulated protein): single-cell sequencing (PMID 30078709)
- Cmc2: single-cell sequencing (PMID 30078709)
- Frmd4b: single-cell sequencing (PMID 30078709)
- Slc29a2: single-cell sequencing (PMID 30078709)
- Cpt1a: single-cell sequencing (PMID 30078709)
- Macrod1: single-cell sequencing (PMID 30078709)
- Mospd1: single-cell sequencing (PMID 30078709)
- Pik3r4: single-cell sequencing (PMID 30078709)
- Usp6nl: single-cell sequencing (PMID 30078709)
- Shb: single-cell sequencing (PMID 30078709)
- Hecw1: single-cell sequencing (PMID 30078709)
- Ca2: single-cell sequencing (PMID 30078709)
- Ifrd1: single-cell sequencing (PMID 30078709)
- Gpcpd1: single-cell sequencing (PMID 30078709)
- Zfp930: single-cell sequencing (PMID 30078709)
- Rxylt1: reported as Tmem5; single-cell sequencing (PMID 30078709)
- Nt5c3: single-cell sequencing (PMID 30078709)
- Mfn2: single-cell sequencing (PMID 30078709)
- Arhgef9: single-cell sequencing (PMID 30078709)
- Entpd6: single-cell sequencing (PMID 30078709)
- AU022252: single-cell sequencing (PMID 30078709)
- Aars2: single-cell sequencing (PMID 30078709)
- Larp1b: single-cell sequencing (PMID 30078709)
- Ap5s1: single-cell sequencing (PMID 30078709)
- Scly: single-cell sequencing (PMID 30078709)
- Wee1 (WEE 1 homolog 1 (S. pombe)): single-cell sequencing (PMID 30078709)
- Phlda3: single-cell sequencing (PMID 30078709)
- Atg16l1: single-cell sequencing (PMID 30078709)
- Stxbp5l: single-cell sequencing (PMID 30078709)
- Cul3: single-cell sequencing (PMID 30078709)
- Fam184b: single-cell sequencing (PMID 30078709)
- Dclk2: single-cell sequencing (PMID 30078709)
- Zcchc2: single-cell sequencing (PMID 30078709)
- Pop5: single-cell sequencing (PMID 30078709)
- Hhatl: single-cell sequencing (PMID 30078709)
- Wdr26: single-cell sequencing (PMID 30078709)
- Nsmaf: single-cell sequencing (PMID 30078709)
- St3gal6: single-cell sequencing (PMID 30078709)
- Olfm3: single-cell sequencing (PMID 30078709)
- Dcp2: single-cell sequencing (PMID 30078709)
- Tle5: reported as Aes; single-cell sequencing (PMID 30078709)
- Ppp2r2b (protein phosphatase 2, regulatory subunit B, beta): single-cell sequencing (PMID 30078709)
- Sephs2: single-cell sequencing (PMID 30078709)
- Frmpd1: single-cell sequencing (PMID 30078709)
- Lsmem1: single-cell sequencing (PMID 30078709)
- Serp2: single-cell sequencing (PMID 30078709)
- Cnppd1: single-cell sequencing (PMID 30078709)
- Sowahb: single-cell sequencing (PMID 30078709)
- Zfp157: single-cell sequencing (PMID 30078709)
- Rusc2: single-cell sequencing (PMID 30078709)
- Tinf2 (Terf1 (TRF1)-interacting nuclear factor 2): single-cell sequencing (PMID 30078709)
- Lynx1: single-cell sequencing (PMID 30078709)
- Reep5: single-cell sequencing (PMID 30078709)
- Syne1: single-cell sequencing (PMID 30078709)
- Mon1a: single-cell sequencing (PMID 30078709)
- Ppm1b: single-cell sequencing (PMID 30078709)
- Syt3 (synaptotagmin III): single-cell sequencing (PMID 30078709)
- Psmf1: single-cell sequencing (PMID 30078709)
- Cdc37l1: single-cell sequencing (PMID 30078709)
- Rnf121: single-cell sequencing (PMID 30078709)
- Peak1: single-cell sequencing (PMID 30078709)
- Kifc2: single-cell sequencing (PMID 30078709)
- 9530082P21Rik: single-cell sequencing (PMID 30078709)
- Rmc1: reported as 3110002H16Rik; single-cell sequencing (PMID 30078709)
- Yars2: single-cell sequencing (PMID 30078709)
- Parp1: single-cell sequencing (PMID 30078709)
- Gtf2h4: single-cell sequencing (PMID 30078709)
- Zfp62: single-cell sequencing (PMID 30078709)
- Scg3: single-cell sequencing (PMID 30078709)
- Ppm1e: single-cell sequencing (PMID 30078709)
- Atxn1 (ataxin 1): single-cell sequencing (PMID 30078709)
- Kank4: single-cell sequencing (PMID 30078709)
- Tmem41a: single-cell sequencing (PMID 30078709)
- Nr1d2: single-cell sequencing (PMID 30078709)
- Bhlhe40: single-cell sequencing (PMID 30078709)
- Sptb: single-cell sequencing (PMID 30078709)
- Pgbd5: single-cell sequencing (PMID 30078709)
- Lsm3: single-cell sequencing (PMID 30078709)
- Dnajc13: single-cell sequencing (PMID 30078709)
- Pigc: single-cell sequencing (PMID 30078709)
- Adamts5: single-cell sequencing (PMID 30078709)
- Reep3: single-cell sequencing (PMID 30078709)
- Lsamp (limbic system-associated membrane protein): single-cell sequencing (PMID 30078709)
- Pcyt1b: single-cell sequencing (PMID 30078709)
- Dele1: reported as 0610009O20Rik; single-cell sequencing (PMID 30078709)
- Isy1: single-cell sequencing (PMID 30078709)
- Fhdc1: single-cell sequencing (PMID 30078709)
- Pcbp4: single-cell sequencing (PMID 30078709)
- Spock2: single-cell sequencing (PMID 30078709)
- Dnajc27: single-cell sequencing (PMID 30078709)
- Dffa: single-cell sequencing (PMID 30078709)
- Dhrs1: single-cell sequencing (PMID 30078709)
- Slc7a1: single-cell sequencing (PMID 30078709)
- Tmem222: single-cell sequencing (PMID 30078709)
- Kcnip1: single-cell sequencing (PMID 30078709)
- P2rx6: single-cell sequencing (PMID 30078709)
- Shd: single-cell sequencing (PMID 30078709)
- Gbe1: single-cell sequencing (PMID 30078709)
- Stk40: single-cell sequencing (PMID 30078709)
- Lpin1: single-cell sequencing (PMID 30078709)
- Afap1l1: single-cell sequencing (PMID 30078709)
- Vwa7: single-cell sequencing (PMID 30078709)
- Gfod1: single-cell sequencing (PMID 30078709)
- Phyhip: single-cell sequencing (PMID 30078709)
- Cotl1: single-cell sequencing (PMID 30078709)
- Rhobtb2: single-cell sequencing (PMID 30078709)
- Mrpl42: single-cell sequencing (PMID 30078709)
- Pctp: single-cell sequencing (PMID 30078709)
- Abca2: single-cell sequencing (PMID 30078709)
- Synj2bp: single-cell sequencing (PMID 30078709)
- Calb2: single-cell sequencing (PMID 30078709)
- Syap1 (synapse associated protein 1): single-cell sequencing (PMID 30078709)
- Trmt13: single-cell sequencing (PMID 30078709)
- Ppp1r7: single-cell sequencing (PMID 30078709)
- Scn4b: single-cell sequencing (PMID 30078709, 30078710)
- Mppe1: single-cell sequencing (PMID 30078709)
- Ndufc2: single-cell sequencing (PMID 30078709)
- Sv2b: single-cell sequencing (PMID 30078709)
- Adra1d: single-cell sequencing (PMID 30078709)
- Luzp1 (leucine zipper protein 1): single-cell sequencing (PMID 30078709)
- Tob1 (transducer of ErbB-2.1): single-cell sequencing (PMID 30078709)
- Tmem70 (transmembrane protein 70): single-cell sequencing (PMID 30078709)
- Pdzd2 (PDZ domain containing 2): single-cell sequencing (PMID 30078709)
- Prox1: single-cell sequencing (PMID 30078709)
- Tmem35a: reported as Tmem35; single-cell sequencing (PMID 30078709)
- Map4k2: single-cell sequencing (PMID 30078709)
- Ugt8a: single-cell sequencing (PMID 30078709)
- Mapkapk3: single-cell sequencing (PMID 30078709)
- Cse1l: single-cell sequencing (PMID 30078709)
- Ddit3: single-cell sequencing (PMID 30078709)
- Ippk: single-cell sequencing (PMID 30078709)
- Zrsr2: single-cell sequencing (PMID 30078709)
- Mettl21a: single-cell sequencing (PMID 30078709)
- Paqr4: single-cell sequencing (PMID 30078709)
- Epdr1: single-cell sequencing (PMID 30078709)
- Cstf2: single-cell sequencing (PMID 30078709)
- Trim36: single-cell sequencing (PMID 30078709)
- Rnf40: single-cell sequencing (PMID 30078709)
- Runx1t1 (RUNX1 translocation partner 1): single-cell sequencing (PMID 30078709)
- Mrps6: single-cell sequencing (PMID 30078709)
- Ubl4a: single-cell sequencing (PMID 30078709)
- Glrx5: single-cell sequencing (PMID 30078709)
- Glul: single-cell sequencing (PMID 30078709)
- Mark4: single-cell sequencing (PMID 30078709)
- Tbc1d30: single-cell sequencing (PMID 30078709)
- Thap11: single-cell sequencing (PMID 30078709)
- Dlst: single-cell sequencing (PMID 30078709)
- Cpne9: single-cell sequencing (PMID 30078709)
- Ube2q2: single-cell sequencing (PMID 30078709)
- Tmem229b: single-cell sequencing (PMID 30078709)
- Fez2: single-cell sequencing (PMID 30078709)
- Sfmbt1: single-cell sequencing (PMID 30078709)
- Pcyt1a: single-cell sequencing (PMID 30078709)
- Net1: single-cell sequencing (PMID 30078709)
- Clgn (calmegin): single-cell sequencing (PMID 30078709)
- Def6: single-cell sequencing (PMID 30078709)
- Thtpa: single-cell sequencing (PMID 30078709)
- Chchd4: single-cell sequencing (PMID 30078709)
- Hipk2: single-cell sequencing (PMID 30078709)
- Prps1: single-cell sequencing (PMID 30078709)
- Efemp1: single-cell sequencing (PMID 30078709)
- Styxl2: single-cell sequencing (PMID 30078709)
- Zfp2 (zinc finger protein 2): single-cell sequencing (PMID 30078709)
- Fbxw7 (F-box and WD-40 domain protein 7): single-cell sequencing (PMID 30078709)
- Azi2: single-cell sequencing (PMID 30078709)
- Nr2f6: single-cell sequencing (PMID 30078709)
- Cntnap4: single-cell sequencing (PMID 30078709)
- Inpp5e: single-cell sequencing (PMID 30078709)
- Sh3bp1: single-cell sequencing (PMID 30078709)
- Ppp2r5e: single-cell sequencing (PMID 30078709)
- Lonrf2: single-cell sequencing (PMID 30078709)
- Synm: single-cell sequencing (PMID 30078709)
- Rgma: single-cell sequencing (PMID 30078709)
- Ankrd34a: single-cell sequencing (PMID 30078709)
- Gm19461 (predicted gene, 19461): single-cell sequencing (PMID 30078709)
- Vti1a: single-cell sequencing (PMID 30078709)
- Kbtbd2: single-cell sequencing (PMID 30078709)
- Tomm5: single-cell sequencing (PMID 30078709)
- Rita1: single-cell sequencing (PMID 30078709)
- Tubb3: single-cell sequencing (PMID 30078710)
- Mtx1: single-cell sequencing (PMID 30078709)
- Cnnm1 (cyclin M1): single-cell sequencing (PMID 30078709)
- Gtpbp3: single-cell sequencing (PMID 30078709)
- Uhmk1: single-cell sequencing (PMID 30078709)
- Nop9: single-cell sequencing (PMID 30078709)
- Fbxo41: single-cell sequencing (PMID 30078709)
- Panx2: single-cell sequencing (PMID 30078709)
- Top1: single-cell sequencing (PMID 30078709)
- Tbc1d4: single-cell sequencing (PMID 30078709)
- Acp1: single-cell sequencing (PMID 30078709)
- Arhgap31 (Rho GTPase activating protein 31): single-cell sequencing (PMID 30078709)
- St3gal2: single-cell sequencing (PMID 30078709)
- Wfs1: single-cell sequencing (PMID 30078709)
- Colgalt2: single-cell sequencing (PMID 30078709)
- Slc35g2: single-cell sequencing (PMID 30078709)
- Lrp11: single-cell sequencing (PMID 30078709)
- Peg3: single-cell sequencing (PMID 30078709)
- BC048546: single-cell sequencing (PMID 30078709)
- Ankdd1b: single-cell sequencing (PMID 30078709)
- Dusp15: single-cell sequencing (PMID 30078709)
- Mgst3: single-cell sequencing (PMID 30078709)
- Camk2b: single-cell sequencing (PMID 30078709)
- Ppip5k2: single-cell sequencing (PMID 30078709)
- Chst10: single-cell sequencing (PMID 30078709)
- Fn3k: single-cell sequencing (PMID 30078709)
- Nkrf: single-cell sequencing (PMID 30078709)
- Zfp426: single-cell sequencing (PMID 30078709)
- Ankrd34b (ankyrin repeat domain 34B): single-cell sequencing (PMID 30078709)
- S100b: single-cell sequencing (PMID 30078709)
- Csmd2 (CUB and Sushi multiple domains 2): single-cell sequencing (PMID 30078709)
- Ahcyl2 (S-adenosylhomocysteine hydrolase-like 2): single-cell sequencing (PMID 30078709)
- Add3: single-cell sequencing (PMID 30078709)
- Ythdc2 (YTH domain containing 2): single-cell sequencing (PMID 30078709)
- Smpx (small muscle protein, X-linked): single-cell sequencing (PMID 30078709)
- Lnpk: reported as Lnp; single-cell sequencing (PMID 30078709)
- Gpat4: single-cell sequencing (PMID 30078709)
- Faim2: single-cell sequencing (PMID 30078709)
- Rnd2: single-cell sequencing (PMID 30078709)
- Psmd5: single-cell sequencing (PMID 30078709)
- Sh3bgr: single-cell sequencing (PMID 30078709)
- Tagap1: single-cell sequencing (PMID 30078709)
- Zfp958: single-cell sequencing (PMID 30078709)
- Brsk2: single-cell sequencing (PMID 30078709)
- Calb1: single-cell sequencing (PMID 30078709)
- Inpp5f: single-cell sequencing (PMID 30078709)
- Adamts3: single-cell sequencing (PMID 30078709)
- Cep43: reported as Fgfr1op; single-cell sequencing (PMID 30078709)
- Ythdf3: single-cell sequencing (PMID 30078709)
- Gm5113: single-cell sequencing (PMID 30078709)
- Prkar2b: single-cell sequencing (PMID 30078709)
- Reep2: single-cell sequencing (PMID 30078709)
- Fut8: single-cell sequencing (PMID 30078709)
- Tmem196: single-cell sequencing (PMID 30078709)
- Stk24: single-cell sequencing (PMID 30078709)
- Crlf3: single-cell sequencing (PMID 30078709)
- Ppif: single-cell sequencing (PMID 30078709)
- Pcnx2: single-cell sequencing (PMID 30078709)
- Tsc22d3: single-cell sequencing (PMID 30078709)
- Kcnab2: single-cell sequencing (PMID 30078709)
- Panx1: single-cell sequencing (PMID 30078709)
- Atg2b: single-cell sequencing (PMID 30078709)
- Poldip2 (polymerase (DNA-directed), delta interacting protein 2): single-cell sequencing (PMID 30078709)
- Tesc: single-cell sequencing (PMID 30078709)
- Ptgr2: single-cell sequencing (PMID 30078709)
- Csl: single-cell sequencing (PMID 30078709)
- Ranbp6: single-cell sequencing (PMID 30078709)
- Ulk1: single-cell sequencing (PMID 30078709)
- Mamld1: single-cell sequencing (PMID 30078709)
- Plekha2: single-cell sequencing (PMID 30078709)
- 0610030E20Rik: single-cell sequencing (PMID 30078709)
- Lrch1: single-cell sequencing (PMID 30078709)
- Ckmt2: single-cell sequencing (PMID 30078709)
- Slc4a8: single-cell sequencing (PMID 30078709)
- Msh3: single-cell sequencing (PMID 30078709)
- Kcnk1 (potassium channel, subfamily K, member 1): single-cell sequencing (PMID 30078709)
- Sptssb: single-cell sequencing (PMID 30078709)
- Ndrg3: single-cell sequencing (PMID 30078709)
- Ddx19b: single-cell sequencing (PMID 30078709)
- Prrt3: single-cell sequencing (PMID 30078709)
- Sfxn5: single-cell sequencing (PMID 30078709)
- Dmac2 (distal membrane arm assembly complex 2): reported as Atp5sl; single-cell sequencing (PMID 30078709)
- Sun2: single-cell sequencing (PMID 30078709)
- Mcts1: single-cell sequencing (PMID 30078709)
- Hdlbp (high density lipoprotein (HDL) binding protein): single-cell sequencing (PMID 30078709)
- Chmp6: single-cell sequencing (PMID 30078709)
- Hapln4: single-cell sequencing (PMID 30078709)
- Slitrk1: single-cell sequencing (PMID 30078709)
- Syde1: single-cell sequencing (PMID 30078709)
- Best3: single-cell sequencing (PMID 30078709)
- Diras1: single-cell sequencing (PMID 30078709)
- Myorg: reported as AI464131; single-cell sequencing (PMID 30078709)
- Usp10: single-cell sequencing (PMID 30078709)
- Fhod3: single-cell sequencing (PMID 30078709)
- Smim13: single-cell sequencing (PMID 30078709)
- Lats1 (large tumor suppressor): single-cell sequencing (PMID 30078709)
- Ndfip2: single-cell sequencing (PMID 30078709)
- Ptcd2: single-cell sequencing (PMID 30078709)
- Miga2: reported as Fam73b; single-cell sequencing (PMID 30078709)
- Cracd (capping protein inhibiting regulator of actin): reported as C530008M17Rik; single-cell sequencing (PMID 30078709)
- Gprc5b: single-cell sequencing (PMID 30078709)
- Ndufaf4 (NADH:ubiquinone oxidoreductase complex assembly factor 4): single-cell sequencing (PMID 30078709)
- Borcs6: single-cell sequencing (PMID 30078709)
- Fam98c: single-cell sequencing (PMID 30078709)
- Tmem184c: single-cell sequencing (PMID 30078709)
- Rdm1: single-cell sequencing (PMID 30078709)
- Ak1: single-cell sequencing (PMID 30078709)
- Mapk12: single-cell sequencing (PMID 30078709)
- Rassf4 (Ras association (RalGDS/AF-6) domain family member 4): single-cell sequencing (PMID 30078709)
- AI593442: single-cell sequencing (PMID 30078709)
- Nudt19: single-cell sequencing (PMID 30078709)
- Dexi (dexamethasone-induced transcript): single-cell sequencing (PMID 30078709)
- Fam53b: single-cell sequencing (PMID 30078709)
- Cebpzos: single-cell sequencing (PMID 30078709)
- Pgap4: reported as Tmem246; single-cell sequencing (PMID 30078709)
- Gadd45b: single-cell sequencing (PMID 30078709)
- Plcl1: single-cell sequencing (PMID 30078709)
- Galnt9: single-cell sequencing (PMID 30078709)
- Ccdc88a (coiled coil domain containing 88A): single-cell sequencing (PMID 30078709)
- Mt3: single-cell sequencing (PMID 30078709)
- Slc20a2: single-cell sequencing (PMID 30078709)
- Ostf1: single-cell sequencing (PMID 30078709)
- A230056P14Rik: single-cell sequencing (PMID 30078709)
- Rabgef1: single-cell sequencing (PMID 30078709)
- Chchd3: single-cell sequencing (PMID 30078709)
- Rgs2: single-cell sequencing (PMID 30078709)
- Haghl: single-cell sequencing (PMID 30078709)
- Ptrh2: single-cell sequencing (PMID 30078709)
- Cept1: single-cell sequencing (PMID 30078709)
- Camk2g: single-cell sequencing (PMID 30078709)
- Hmg20b: single-cell sequencing (PMID 30078709)
- Map3k10: single-cell sequencing (PMID 30078709)
- Col19a1: single-cell sequencing (PMID 30078709)
- Ttc1: single-cell sequencing (PMID 30078709)
- Inpp5j: single-cell sequencing (PMID 30078709)
- Cited2: single-cell sequencing (PMID 30078709)
- Cst6: single-cell sequencing (PMID 30078709)
- AF357359 (snoRNA AF357359): single-cell sequencing (PMID 30078709)
- Ryr2: single-cell sequencing (PMID 30078709)
- Osbpl3: single-cell sequencing (PMID 30078709)
- Cx3cl1: single-cell sequencing (PMID 30078709)
- Lpcat4: single-cell sequencing (PMID 30078709)
- Rps6ka2: single-cell sequencing (PMID 30078709)
- Ccdc136: single-cell sequencing (PMID 30078709)
- Gne (glucosamine (UDP-N-acetyl)-2-epimerase/N-acetylmannosamine kinase): single-cell sequencing (PMID 30078709)
- Capn2: single-cell sequencing (PMID 30078709)
- Klf9: single-cell sequencing (PMID 30078709)
- Ccbe1: single-cell sequencing (PMID 30078709)
- Lrrn3: single-cell sequencing (PMID 30078709)
- Cdadc1 (cytidine and dCMP deaminase domain containing 1): single-cell sequencing (PMID 30078709)
- Vdac2: single-cell sequencing (PMID 30078709)
- Hif1an: single-cell sequencing (PMID 30078709)
- Nuak1: single-cell sequencing (PMID 30078709)
- mt-Tl1: single-cell sequencing (PMID 30078709)
- Elmo1: single-cell sequencing (PMID 30078709)
- Itfg2: single-cell sequencing (PMID 30078709)
- Dcaf10: single-cell sequencing (PMID 30078709)
- Ralb: single-cell sequencing (PMID 30078709)
- Pacs2: single-cell sequencing (PMID 30078709)
- Phka1: single-cell sequencing (PMID 30078709)
- Mipep: single-cell sequencing (PMID 30078709)
- Efr3b: single-cell sequencing (PMID 30078709)
- Parva: single-cell sequencing (PMID 30078709)
- Cdk14: single-cell sequencing (PMID 30078709)
- Rnf208: single-cell sequencing (PMID 30078709)
- Kalrn: single-cell sequencing (PMID 30078709)
- Crot: single-cell sequencing (PMID 30078709)
- Cptp: single-cell sequencing (PMID 30078709)
- Msl3 (MSL complex subunit 3): single-cell sequencing (PMID 30078709)
- Bckdhb: single-cell sequencing (PMID 30078709)
- Septin6: reported as Sep6; single-cell sequencing (PMID 30078709)
- Mpc1: single-cell sequencing (PMID 30078709)
- Cars1: single-cell sequencing (PMID 30078709)
- Ints11: reported as Cpsf3l; single-cell sequencing (PMID 30078709)
- Mtif3: single-cell sequencing (PMID 30078709)
- Ptdss2: single-cell sequencing (PMID 30078709)
- Pcgf1: single-cell sequencing (PMID 30078709)
- Sntg2 (syntrophin, gamma 2): single-cell sequencing (PMID 30078709)
- Bcar3: single-cell sequencing (PMID 30078709)
- Plvap: single-cell sequencing (PMID 30078709)
- Scn8a (sodium channel, voltage-gated, type VIII, alpha): single-cell sequencing (PMID 30078709)
- Ppa2: single-cell sequencing (PMID 30078709)
- Sncb: single-cell sequencing (PMID 30078709)
- Ca12: single-cell sequencing (PMID 30078709)
- Ndufaf2: single-cell sequencing (PMID 30078709)
- Tirap: single-cell sequencing (PMID 30078709)
- Thy1: single-cell sequencing (PMID 30078709)
- Rabl2: single-cell sequencing (PMID 30078709)
- Ccdc90b: single-cell sequencing (PMID 30078709)
- Mrps17: single-cell sequencing (PMID 30078709)
- Mrps16: single-cell sequencing (PMID 30078709)
- Ppp1r16b: single-cell sequencing (PMID 30078709)
- Ppip5k1: single-cell sequencing (PMID 30078709)
- Amph: single-cell sequencing (PMID 30078709)
- Slc25a14: single-cell sequencing (PMID 30078709)
- Myh7b: single-cell sequencing (PMID 30078709)
- Rps6ka1: single-cell sequencing (PMID 30078709)
- Zfp30: single-cell sequencing (PMID 30078709)
- Sptbn2: single-cell sequencing (PMID 30078709)
- Paqr7: single-cell sequencing (PMID 30078709)
- Cpeb3 (cytoplasmic polyadenylation element binding protein 3): single-cell sequencing (PMID 30078709)
- Pgd: single-cell sequencing (PMID 30078709)
- Extl2: single-cell sequencing (PMID 30078709)
- Rpap3: single-cell sequencing (PMID 30078709)
- Tsc22d4 (Tsc22 domain family, member 4): single-cell sequencing (PMID 30078709)
- Sorbs1: single-cell sequencing (PMID 30078709)

Cell type: Type I spiral ganglion neuron, Brain
Cell Ontology: CL:0011113
Papers: Sensory Neuron Diversity in the Inner Ear Is Shaped by Activity. Cell 2018 (PMID 30078709) | Hair Cell Mechanotransduction Regulates Spontaneous Activity and Spiral Ganglion Subtype Specification in the Auditory System. Cell 2018 (PMID 30078710)
